Set: dasatinib
Species: Homo sapiens
Database: Harmonizome dataset CTD Gene-Chemical Interactions
Link: http://ctdbase.org/detail.go?type=chem&acc=C488369
Set type: chemical
Association: gene-chemical associations by manual literature curation
Measurement: association by literature curation

Genes (86):
EPHA5, CD63, AKT1, CASP3, CCL2, CASP9, CD164, MAP3K20, IGH, EGF, AIFM1, PPAT, ITGAM, BCR, MET, FRK, CCND3, ZAP70, MCL1, BAX, IFNG, STAT1, MTOR, CXCL8, OCLN,
CCND1, FGR, MAPK3, CCL4, FIP1L1, CRKL, MYC, ABL2, HSPA8, EPHB4, CD38, ANPEP, IL5, KIT, FYN, LCK, YES1, CXCL12, ABCB11, IL4, CASP7, BCL2L1, BTK, RPS6, CD69,
FLT3, TEC, PDGFRA, CCL3, IL2, MAPK14, CDK4, CDK6, CCL1, EGFR, PDGFRB, SRC, CSF2, CCL5, PTK2, LYN, TNF, MAPK1, PXN, CXCL10, ENPP3, CXCL1, HCK, MAP2K1, ABL1,
STAT3, MKI67, BCL2, IL1R1, DIABLO, CSK, CDKN1B, IL6, SOX17, CDKN1A, CASP8
